# RAG2 (recombination activating 2) (part 2 of 4)

Organism: Homo sapiens
Source: TFLink, small- and large-scale evidence

Targets, continued:
KSR1, FAM81A, LTA, PRPF40A, SNX24, TRIB2, DLEU7, THEM6, SDR39U1, CCDC87, BCCIP, SSTR3, NIPSNAP1, MAP3K3, ABCA4, HSPE1, LGMN, CCDC14, ELP3, ANKH, OAS3, RAB40B, CDC5L, EPHA1, SLC35B2,
CDK4, FAIM2, ASB7, CFDP1, SACK1D, OVCA2, PSMD8, WDSUB1, RBM33, CHMP2B, ZACN, GPSM1, EAPP, UNC5A, RNF43, H2AZ2, SLC36A1, EXOC4, STRADA, L3MBTL1, C22orf39, KIAA0513, ZNF781, TRPC1, ORAI1,
IL10RB, CHID1, CRBN, L3MBTL3, ADI1, CBX7, TMEM167B, TRPM7, DHTKD1, NOAZFP, CBX1, CHD2, MRPS35, NDUFA12, STAG3, ARHGAP27, FYN, ZMYND19, MAGOHB, SCUBE1, ACSF3, TUBE1, GCH1, TTC39A, OAS1,
POLR2J3, CTSV, CD248, ZNF284, SFXN5, ERI3, FBXO6, GAD2, NDUFB7, IFIT5, OTUD6B, FOXO4, GLTP, GPRASP1, TAF4, POC1B-GALNT4, ATF1, PRPF31, SLC25A32, OCIAD1, TRAJ41, RAE1, UBTD2, LIN7B, TIMM21,
FASTKD4, TGFB3, HACE1, C7orf57, TRAV18, OTUB2, KRTCAP3, SEPTIN9, TLR5, AKAP17A, CDR2L, CLPX, UBE2L6, NUDT12, SAMD11, POLK, ADCY3, ZC3H7A, CEP164, FBL, TEP1, COQ8B, TTBK2, PITPNB, RERG,
SCAI, TIMM23, RASGRP2, ATP5IF1, URB2, ZNF133, ASPSCR1, HAGHL, RAB11B, GEN1, MCL1, STON1, OLFML2B, CEP72, RETSAT, COG5, PTPRJ, JAKMIP2, VPS37A, SAMD8, DDX46, COIL, CKLF-CMTM1, LRP6, IL12RB1,
LPXN, GBX1, DCAF11, CAPN7, RNF144A, ZNF280C, PLA2G6, DNAAF10, TIGD1, TOR1B, SS18L1, KIAA1328, SNX12, CLDN1, NIPAL3, HDAC8, CELF2, CD79A, EIF1, PHETA1, VPS72, CLTA, ACTN1, NEUROD2, PIGM,
ADAD2, NRSN2, ACSBG1, EDF1, PSMB8, SEPHS1, SH2D3C, ALDH16A1, CXCR3, TPK1, TMEM131, RPL4, HMBOX1, SLC35B1, SPC24, WIPI2, GSTM1, AGTRAP, CWC25, CLPTM1L, CREB3, SLC12A5, CHRNA6, GNPDA1, MCM5,
PDCL3, IGSF9B, RTN3, SYTL2, RXRA, TRBJ1-1, C21orf58, SREK1, GEMIN7, ANKRD39, AIDA, ZMYND10, UQCRH, RTL6, PBK, FAM89B, LYPLA2, USP38, ENG, AP4S1, UHRF1, CNOT8, CTBS, MC1R, PJA2,
KCNH1, POP7, AFG2B, POLR2K, RHBDF1, EGR4, HAUS1, TFAP2E, CNOT7, HTR2A, DDX39A, TMX4, CNPY1, KANTR, IGLV6-57, MAP3K11, C12orf57, PARP10, MAEL, RAC1, KIAA0930, KCNMB4, PPIL3, KIF27, TRAJ53,
TLL2, ZNF112, DUSP2, ANKS6, ATP5MC2, C11orf68, CCR9, PNP, PLCB2, IFRD2, PIGX, WIZ, RAB11FIP2, DCAF7, SLBP, ZNF695, SLC24A1, DPP8, SLC26A8, ELP5, EHD1, EFCC1, ZDHHC6, CNTLN, ZNF84,
METTL25B, CXCL1, UNC45A, CALY, HACD1, TMEM63A, NUTM1, H1-3, IGHV1-18, BTBD19, PRKAA1, NEK4, BTF3L4, MRPL1, ILRUN, ARL5A, PDCD1, TSC1, RNF169, MAP3K9, TSPAN15, CDKN2C, RNF41, ZNF594, DFFA,
IFT140, DKC1, CCNI2, FLCN, FAM20B, CACNA1H, THEM4, LIPC, CDC42EP4, CCDC137, AHDC1, PLPPR2, SP1, PKM, PGAM5, POP1, GLIPR2, TP53TG5, FMO4, FICD, FLT3, TRIM8, FLI1, RALY, ZNF48,
RHOB, SLC35D1, VPS33A, ZNF770, PMS2, ACY3, TMEM259, PDK2, ARL13B, ASAP3, KATNB1, CCP110, FASTKD1, TREX2, YPEL1, UBL4A, TSPAN11, ZNF195, ZBED1, ZNF107, FAM234A, WDR83OS, MYO19, CHRNA3, EPS8L2,
PPP2R5A, U2AF1, TMEM253, TIAM1, BORCS8, KIF15, TMEM163, JSRP1, C3orf38, GCK, SUPT6H, MT-ND4, BEND6, PBX2, COMT, PPP1R1C, S1PR1, CMSS1, NCK1, PRKCH, ZNF726, ZSCAN31, MIEN1, PPAN, TMX3,
TRAV8-3, ZNF860, ATP2A3, SELENOT, USP20, UBE2Q2, ARL15, DOCK10, MNMIP1, FAM53A, ADGRA2, SPC25, ZNF354C, POLA1, PMM2, GRIA2, POLDIP2, KLHL18, TPGS1, H2BC18, CDKN2AIP, PTK2, ARRDC4, TCAIM, BDP1,
FERMT3, GRAP2, TCEAL3, MYCBP2, PGM2L1, ALPK1, ZFR, EIF3G, ATOSA, C1QTNF1, SNX32, KCTD13, FYCO1, RPAP2, AHSA1, ACAP1, SGF29, SALL2, GLYATL1, PLAUR, DIMT1, SNRPC, SNRPA, AMBRA1, CMTR2,
RCBTB2, RB1CC1, TMEM256, AHI1, CARINH, TAF7, ZNF444, FA2H, ACOT7, CEP55, ADGRE3, TRAPPC8, MT1F, E2F3, RCHY1, PM20D1, NETO1, MEAK7, THAP7, ASTN2, NAT14, MRPL30, OXR1, APBA1, DDX18,
FXR2, TBC1D8B, C1GALT1, GSN, ZFP28, OSGIN1, RAC2, ZNF20, RRP8, HYKK, NKAPD1, PARP15, FAM171B, RPS6KC1, ZNF57, CEMP1, ELF2, CDK5RAP2, C22orf46P, TRIM46, URI1, GLIPR1, CNIH2, DRAM1, APBA3,
RPL41, MROH6, ITPRIPL1, KLHL29, UBE2G2, TIPE1, ZNF75D, ATP5PO, DNAJB4, PALS1, PPIA, SHCBP1, CHST10, CCDC122, ZNF354A, KEAP1, PALD1, CDHR2, SNRPF, TRPS1, NDUFAF4, RAB33B, RASSF1, SSR1, TMEM33,
ESYT3, CFLAR, ZNF827, C8G, CEP19, ATRIP, DLC1, CRAMP1, SH2D1A, CCT2, ITGB4, WNT5A, ZNF154, ANKIB1, TRAV40, GPX1, POLD1, HYAL2, DARS1, PSMD11, TRPM8, BRD3OS, LATS1, PPP1R14A, PGP,
CHKB-CPT1B, TRAV14DV4, DGLUCY, ZFYVE9, POLR3E, OGDH, NISCH, TMEM181, TIPARP, SMU1, SKP2, BET1L, GPLD1, IVNS1ABP, VMA12, NECAB3, DMXL1, TTC21B, HINT1, CFAP97, RAB10, SEM1, FHIP2A, KCNC1, THNSL1,
ARHGEF19, RTCA, OSBPL3, GPAM, TNIK, POLR2D, AP5M1, TRBJ1-2, SWI5, ZNF639, PPARGC1B, CYB561D1, DHDH, RAB30, MINDY1, SLC27A1, SMAD2, CIAO3, NDUFA11, DCAF4, RAB4A, TOB2, FXN, FOCAD, PLEKHO2,
UFL1, ZNF544, KCNAB3, RNF44, TYW1B, EVI2A, MCTS1, RBCK1, DCAF13, EFL1, RNASEH2A, DCLRE1A, SFR1, PPDPF, SP4, TRAV13-1, ASPHD1, ZNF589, GLE1, ACSL3, BTBD3, SENP7, SYT16, MRM1, INCA1,
TOM1L1, CNGA1, PXK, TAX1BP3, GOLGA3, FAM162A, DNAAF9, MNAT1, PGM2, FAM117A, NFXL1, MICALL2, AR, GPATCH3, PHC1, MBOAT1, CFAP96, CGGBP1, RFC3, GNAT2, PTOV1, PLP2, CEP162, CYP11A1, GABARAPL1,
NAT1, DMXL2, SUCO, CDH23, UBE2A, KCTD18, TIRAP, ZNF91, MRPL20, PTPRK, PHF3, GLOD4, DERL1, WDR59, CCDC57, ZNF260, KDM6A, NRXN2, TRAF1, RNH1, ENGASE, ZNF878, HPSE, ATP7B, CES4A,
SRP54, PEX19, PTPRN2, TGFB1, DRG2, GYG2, DDX23, COPS7A, SCFD2, FRMD5, L3HYPDH, NKAP, RPL36AL, NAA15, WDR11, GTF2IRD1, TTC38, TMEM214, FAF1, ZMYM4, PAICS, MED29, MGME1, LASP1, MT-ND4L,
MAX, CAPS2, UACA, KIF19, KCNK6, STIM2, DPH5, MOV10L1, EXOSC10, DNAJC1, TUFT1, KDELR2, RRAGC, GPR37, TBL1X, BUD13, UBE2W, SNX11, DNAJC11, INPP5F, NPRL2, GSTP1, OPLAH, FNDC3A, GLRX,
PPA1, TRAV19, LYPD3, ENO4, ATP6AP2, MAPKAPK5, RAD51C, DOCK8, VMAC, POU6F2, TOX2, RASD2, SLC43A1, RUFY3, PRUNE1, ZNF236, ZNF510, FBLIM1, DENND4B, FLT1, GNMT, PSD4, AP5B1, SDCBP2, ING1,
PLXNA2, VPS50, RFLNA, CCDC184, TGDS, MCPH1, PPFIBP1, ARHGEF37, YIF1A, WRNIP1, SATB1, KNSTRN, CDH1, SUMO2, PRR5L, COG3, UTP11, CHMP3, METTL24, RALGPS2, STMN3, RRM2, DUSP18, RBMS1, HSPB6,
ZNF592, ARHGAP30, AKR1C3, NADSYN1, SLC16A13, BBC3, SUPT20H, SEC11C, LZIC, TMC4, SULT6B1, XPO4, PHYKPL, SEPTIN7, FRY, PI4KA, RITA1, ATP1A3, MEGF6, MSMO1, C15orf62, PDCD6IP, CES2, FAR2, RAB11FIP4,
MTDH, RPL29, RNASEK-C17orf49, TBC1D19, OSBPL1A, ADK, PKN1, PCBP3, TCEA1, KHDRBS3, USP10, YIPF7, GCDH, RCAN2, SH3GL1, RAB5C, KCNC3, ALAD, KCNC4, RSL1D1, ZNF442, MCAM, MRPS15, TMEM170B, PARP3,
TSLIG3B, UST, VIPR2, MYL6, CIB1, TSTD1, ODR4, DENND4C, ARHGEF25, DDN, SHB, MTSS2, KIAA0319, CCDC63, KMT5B, SLC15A4, MANBA, CCL17, CYB561D2, PGF, UBIAD1, DOCK1, EXOSC9, DLL1, KBTBD11,
RMI1, ANO8, MYRIP, SCML4, ZBTB25, TBP, ENPP4, VPS9D1, TIMM13, ZBTB4, PARPBP, LRRD1, ZNF286A, GRSF1, ESRP1, RNF20, INKA2, SMIM8, SRGAP2C, EEF1A1, PRPF38A, CCDC9B, ANXA6, PTTG1, ANP32E,
MYO15B, GPR21, ZNF256, TMEM145, SPNS1, ZNF551, TMEM59L, CARD16, SLC30A6, RAB32, SDR42E1, GLP1R, GJB2, TOP2B, IGF2R, CRTC1, ZNF696, RRAGA, CLDND2, CDIPT, BOC, DHRS4, ERMP1, GNG10, GDPD5,
CDKN1A, SRD5A3, STK32C, SV2B, GCSH, UBXN6, ZNHIT3, WEE1, GRID2IP, ACADM, BAG3, TBC1D4, MARF1, ZNF334, NDUFA7, HMGB1, CYCS, AADAT, F8, UMPS, VASN, PPP1R21, ASIC3, PEX10, CENPK,
MED7, VPS37C, MXD3, GAS2, ACVR1C, RASSF7, TFB1M, NUP214, ZNF586, GMFB, DNAJC16, LMAN2, PTPN4, TGFBR2, WASHC5, PER3, SLC23A1, BTD, MRPL45, ANTKMT, ANXA4, KICS2, CDIN1, SOD2, GPX4,
MRPL19, ZNF665, ZC3H14, ZNF721, LOC730098, GRIN1, CORO6, MAP3K13, DLG4, GNL2, MBD6, FN3KRP, HYI, HENMT1, PFDN2, SPRYD3, HID1, LZTR1, TCF19, ZSCAN18, CAPN1, PAQR9, EIF4A2, ZNF408, EFHC1,
ST3GAL6, PNPT1, ZDHHC20, COPG1, MCRIP2, LRRIQ1, GAA, RAB18, POLR2L, SKA1, TMEM191C, FLVCR1, CCDC77, AP1S3, RPS8, MFGE8, IQUB, CLIC3, PJVK, LAMTOR1, KSR2, MIDEAS, IFFO1, HADH, CARF,
BTBD7, LRTOMT, CPEB2, NKIRAS2, RNF145, P4HA1, CYP4V2, TRIM6, NATD1, MEIG1, ZNF138, SHKBP1, RPF1, MRRF, LIG1, MAPKBP1, SNX10, SMARCD1, TLR1, DSCAML1, FOXP4, LGALS3BP, CFAP58, SIMC1, TMEM222,
NFKBID, SFT2D3, ZNF629, WBP1, SRCIN1, TADA1, MAN2C1, CDC42, RHOBTB1, POLR2E, RIOK3, MDP1, WARS2, TEDC2, SLC3A2, MRPL18, FAHD2B, PIP4P2, TPP2, MAP1A, PXDC1, SLC35D2, FNDC5, DUSP19, KCNS3,
PRF1, SCPEP1, STIP1, BMP6, IFT56, COPS7B, RCN3, CUL4B, PRIM1, COX14, TIGIT, TMEM187, ARL6IP1, PYURF, WAPL, WDR74, HDGFL3, ZNF134, MAP3K8, CEP350, MEX3C, MDFIC, DTD2, COXFA4L3, SSH2,
COX19, FLT4, HPCAL4, GSAP, PPP3CB, HEATR5A, TFDP2, TOMM6, CREB1, SLC11A2, PTRH1, ZNF14, CDC42SE1, RAB3D, C10orf143, ACTR6, FAHD1, POMC, SP3, PARD6B, ZNF428, STK36, BIK, CCDC66, FAM171A1,
C6orf62, TM2D2, CEP295, LY6H, PEX7, FUCA2, GNAS, SSBP2, ATXN7L2, WDR73, LGR4, AARSD1, METTL3, PPP6C, BORA, CARD11, PIK3C3, KHNYN, TRMT13, ITGB2, ZNF521, SPAG8, RRAGB, DDX24, ZMYM3,
SPAST, RNF212, TASP1, OAZ1, ERGIC2, KLHL42, TCEAL1, C1orf52, CAGE1, PRSS56, IDH3A, KANSL1, SPG21, ASB6, SNAP29, BTG4, TMEM101, SLC44A2, NME2, TRIM7, TRMU, GSDME, IDH3B, KREMEN1, ATAD2,
IGHV1-3, ARSL, ZWILCH, MORC2, NSFL1C, CCDC85A, FBH1, GPRC5C, PPP2R3C, UQCC4, PCGF6, NRBP2, GSTCD, RAB1A, POLR3F, WWC2, COPB2, MGLL, NHLRC2, CASP3, TNFSF13B, ZNF485, KRCC1, NRARP, MOB4,
PPP1R3C, BCAS4, UNK, MAFF, NRP1, RGMA, RAB43, GTF3C3, PABPN1, NAGPA, SPPL2A, CCDC40, P3H3, HNRNPH1, RABGAP1, ARMCX2, ORMDL1, ATE1, SH2D3A, GPR132, CISH, HLA-C, DOCK4, SLC2A3, HNRNPH2,
HOXA7, STT3B, ZNF784, IER3IP1, HMG20B, HSPA2, SOCS4, SCN2B, ANKRD34A, CYTH2, TRUB1, TEX38, CDC42BPG, ARHGAP5, ARMC3, ABHD6, UBE2S, SH3BP2, IKBKE, C16orf95, TMEM64, RASGRP1, RNF114, WBP11, GSTM3,
SRSF4, ACSL1, ERAL1, ARG2, CD3G, DDX47, FMNL3, ATF7IP2, MRPS17, IMPDH2, AFF2, DPYSL3, MRPL10, LPCAT3, MSH5, MTRF1L, PIGT, TMEM154, NUDCD3, ZNF169, DIABLO, TMBIM6, MDM4, ITGB1, TSPAN14,
RXYLT1, CEP78, VAMP3, CDCA3, LAMTOR4, ZNF555, FGF18, UPF3B, DHRSX, MLST8, MXI1, PFKL, YAE1, ANG, STX16, CDADC1, UROS, CRLF1, PDCD7, LRAT, SKIC2, TTC23L, MRPS16, FBXO15, MYPOP,
PKN3, ACAA1, TRAJ54, CDC37L1, NIPBL, TRAJ61, NEDD4L, ATP6V0A2, PBX3, ZNF229, PCED1A, EHBP1L1, MED28, HIC2, LRRC24, SLC20A2, RSBN1L, NSUN3, KIAA1586, HDAC11, RNF123, TCTA, CSRP2, RAB21, GALNT12,
DDX55, CBX6, CTPS1, FOXO6, NEURL1, RNF213, NUP43, GON4L, LMLN, FIS1, MRPS6, RAB23, GPR68, PUS7, LRRC46, HAUS3, ATP5MK, ZDHHC2, CPLX2, NOP14, NUP98, SLC25A24, STAT5A, EEF1AKMT2, ABRAXAS1,
SERHL2, NAB2, ZNF148, ITPA, GLO1, ASNSD1, EFHC2, HSH2D, NBR1, FBXO45, SYNGAP1, TMTC2, IKZF2, ARMCX3, ID3, NBPF12, CDCA7L, NVL, RTTN, HMMR, DYNC2H1, SMIM10L2B, C1orf50, UBE2L5, ZNF394,
PPIL6, ZHX3, NCAPH, CTDSP1, EXOG, PLK1, SLC2A6, CUL5, TMEM106B, TSNARE1, CLEC12A, TRIOBP, NDUFAF5, FAIM, ATP5PD, RBPMS, TOMM40L, SH3BGRL, ROCK1, ITGB3BP, RNASEL, ATP6V1A, ETHE1, TENT4A, SCOC,
SELENOH, CD8B2, RABEPK, C1orf35, MYRF, ITFG1, BAP1, MACROD1, PPP1R10, MECP2, RIN3, CAMKK2, CREM, CARM1, SNAI2, SMIM5, TXNDC16, ARHGEF6, YTHDF2, GGA3, C1RL, ENPP5, ADGRB2, AMZ2, GGH,
ZNF280B, FBN1, TMEM82, CPLX3, AREG, WDR53, ACAD8, ERRFI1, PSTPIP2, NEDD1, ESYT2, CPAP, DTX3L, ALDOC, ITK, FYRD1, AEBP1, XRN1, MYO1A, RBM26, LTB, MMACHC, ZNF875, SLC38A7, ARRDC3,
YRDC, QARS1, MCC, NUDT11, ILDR2, DNLZ, LPAR2, TRO, OSBP, COMMD2, HOMER2, NTPCR, SPATA2L, ZNF609, ACOX1, TFCP2L1, USP24, ANXA2R, URB1, SETD4, MED30, ADAM17, RORB, SCAF1, PLEKHH3,
COMMD6, WASF2, PHB2, CFAP298-TCP10L, SUN1, SGIP1, MLX, NDUFS6, JUNB, USP28, CARMIL3, TMC7, JKAMP, PCYOX1, MAP2K3, ZNF185, CAST, MRPL13, ADGRA3, PROS1, GTF2H2C, S100A10, RPS27L, ADH5, PPIE,
UPF1, ZAR1L, BICDL2, UNC119B, SUCLG2, MTR, PMAIP1, TSNAXIP1, KLHL20, IFT22, RUMY2, RRS1, ACAP2, CFAP20DC, CCDC71, MRPL16, CCSER2, FOXK1, OTX1, RNF135, PDE4A, FAM32A, STAG2, TLN1, MAP3K14,
PACS1, DUS3L, PAPOLG, PRKAR1A, KLC4, ZNF711, JADE1, ZNF165, NFATC2IP, ARHGAP22, FAM168B, ZNF584, CCT8, EXOSC1, SEC62, COPE, XRCC4, MGAT5B, RPTOR, ANGEL1, LONP2, PEX26, CD7, SLC16A10, TOMM7,
SGPL1, CDK18, NOD1, YPEL2, ABTB3, DYNLT2, ZNF180, NUFIP1, MCIDAS, PSAP, TET1, PCMTD2, TNS4, EXT1, ZNF222, VWC2L, SREK1IP1, ASPDH, SRRM5, CPLANE2, TGFA, CCNJL, ZNF443, HAX1, PDHA1,
TAS2R14, DUSP12, DGKH, SEC22A, RAB11FIP5, MTCL2, SAT2, PTGES2, ZSCAN16, ENC1, CCDC124, CPNE1, NID1, CLCC1, CENPF, MCF2L, RPL27A, MND1, APOL1, AMMECR1, CCNL2, ZYG11A, LAMP3, HERC1, RPL3,
XIRP2, RABGGTB, LZTS3, KATNIP, SLC29A2, GPKOW, POFUT4, ZDHHC16, RETREG3, ZNF880, IDE, AOAH, CHAF1B, GIN1, P4HA3, ERI2, SAMD9L, CTNNBIP1, DDB2, FKBP7, WDR12, TOP6BL, WASHC2A, WBP4, ARHGAP4,
LSM3, SLC9A6, CD55, SPOCD1, WDR33, TUBA4A, ZNF43, GLB1L2, LEMD3, TDRKH, GABARAPL2, PRP4K, GNA13, S1PR2, SDHAF4, CCDC30, GORAB, SCAP, ZNF33A, KATNAL2, PRPF4, YWHAZ, GLUL, TBC1D10A, ADAMTS1,
APOLD1, PIGK, RNF227, NDRG4, DIPK1B, PHLDA3, NFIL3, IGFLR1, CHPT1, FAM199X, SAMD3, TTC21A, HSPA6, RPS27A, RUFY4, MIER2, SAXO5, SLC52A2, PLEKHB1, CYP20A1, DERL3, CRHR1, ZNF410, HILPDA, BZW2,
RIC8B, YIPF5, ZKSCAN1, PNPLA6, IPO13, PTPA, TRMT2B, PPCS, COA4, GLIPR1L2, UBE2T, ZNF346, PSMB4, TRPV2, SELENOO, GOPC, BNIP2, CXCL6, ANXA9, SF3A3, PGRMC1, CAMKMT, PUS10, PAXX, ZNF669,
PRXL2B, UBE2C, CDKL3, EMILIN2, TMEM182, ZNF554, RAP1GAP2, GOLGA7, CDKL1, PDIA3, LRRC38, GUSB, RPS28, INHBA, AGPAT1, DHX37, CFAP221, PGLS, FZD1, SLC25A29, HDAC10, TERF2IP, FKBP4, STRN4, GPD2,
MBD3L1, TMEM87B, RALGAPA1, SLC61A1, CNOT12, AGFG2, SEC23A, FDFT1, ACBD4, HECA, SPOPL, FBXW2, HMGA1, MTMR4, KCTD7, C3orf62, PHAX, TRIP4, ELK3, GDPGP1, TRBJ1-5, PLEKHA3, GRWD1, FAM131A, VRK3,
WDR17, AFG3L2, DPH7, LMBR1, SLIRP, AK6, MRPS28, PAAT, AIF1, FBXO7, ENOX1, PHLPP1, ZSCAN26, PAXBP1, MCU, HES1, ITGA3, RINT1, MPV17, MIMS1, ITGAV, LDHB, ZNF174, COMTD1, ARFGAP3,
NMI, H2BC11, UPRT, VCL, TONSL, SINHCAF, RPL39, PYGL, ZNF114, SLC30A1, CBLL1, MEPCE, TNK1, STAT6, CABP1, EHD4, ZKSCAN5, IGFBP6, COA7, EXOSC7, MED31, PTAR1, AKAP10, DDAH2, SSR3,
MOSPD2, NFYA, NT5DC1, TIGD2, SLC35F2, XXYLT1, MRPS31, SVOP, TCERG1, ROR2, PLA2G12A, ZNF660, CCDC148, ZBTB24, MECR, LYST, ABCD4, ZRSR2, MAK, TRGV1, TRAV13-2, SOAT2, BLM, ATOSB, RBM43,
PDCD5, ATP5MC1, ASAH1, SESN2, PSMC2, MINDY2, ING3, XAF1, PSME2, REXO5, SGO2, SENP6, LEFTY1, FMO5, PACRG, CABLES1, ETFA, PGAP4, PPT1, AMFR, ARHGEF28, TMEM42, DAPL1, HLCS, VPS4B,
TYW3, DNAH3, LARP1, ZBED8, TMED9, TRBV7-2, CIC, EPS8L1, SPPL2B, PER1, ZBTB26, RCSD1, PELO, RNPEPL1, SPATA7, EBNA1BP2, XYLT2, TMEM168, DNAL1, LRRC8C, MYO15A, NT5C3A, TRIB1, RORA, UPF2,
MBD2, STRN, SGTB, NIPSNAP3B, SDCCAG8, DDX59, FRS2, SATB2, POFUT3, SLC25A27, ALG10, MB, MSC, PYCR1, AKR1B1, BMP2K, CD8A, GRM2, MGAT2, ZBTB48, CEP85L, CXorf58, ZNF654, FRMD4A, STK11IP,
KLHL35, RPS25, FHIP2B, ZNF850, ELP1, ADNP2, ZNF433, PTPN18, TMEM69, GPATCH11, PSMD10, ANKEF1, RHEB, EFHB, CD1C, CBL, ZNF417, PDE9A, IGF2BP2, TMEM138, ATP6V1G2, SYNCRIP, DESI1, LRRC56, RNFT2,
SLC19A1, EZH1, LTBP2, AQR, ZNF487, GGCT, CCDC125, N4BP2, CTSZ, TBC1D24, OSGEP, SLAIN2, ZNF233, GPR107, PRKAR1B, MUS81, AGBL3, RECK, ZNF3, CCDC7, HTATIP2, SNX5, SLC25A46, NUP62, ZNF362,
SAP18, FBXO32, MTAP, RNF14, UBE2D3, HEXIM2, YLPM1, ARMC2, PPP1R7, EGR1, OXSR1, HNRNPDL, SH2B3, PFDN5, DCAF15, FBLN7, HMGN4, CD82, PRKD2, TVP23C, DNAJA1, HRH2, STK35, CHPF, TOP2A,
ZBTB22, ADARB1, RPP30, ACAP3, SOHLH2, KCTD16, PAFAH1B2, EFCAB7, MANEA, HELZ2, NHSL1, CCNJ, CRYL1, PLPBP, FAM219B, SIM1, CREG2, LAMA2, SH3GLB2, IRAG2, FAABTP, DUS1L, PLEKHA2, ZNF497, KCNK12,
ZBTB18, IL15RA, PRND, TRAF7, TMEM225B, RAB3GAP1, GOLGB1, TSPAN4, RPL11, KLHL11, KBTBD12, CCDC91, DNTT, GFAP, GNL1, ITGA6, NUBP1, ZNF568, VSIG10, UBE3B, ZNF775, WASHC2C, LYRM9, RB1, TNPO2,
ORC3, KLHDC4, PDPR, GLYR1, WDR4, PAPOLB, CCNL1, NUDT13, ARMC7, LPIN1, SMARCAL1, ATG4C, NHLRC3, PGS1, PRKRIP1, NT5C, RGS1, SGK1, ZNF221, CFAP276, ZNF484, ENO2, F11R, LMAN2L, AP1AR,
SLC25A22, MAP2K4, TSN, RPL18A, BCOR, CA11, RWDD2B, CNIH1, RFC4, PRPF38B, SMARCC1, INTS12, LRIF1, PLAC9, COQ8A, SPATS2, SERPINF1, SLC38A3, RAD54L, ZFP90, SLC39A1, FBXL14, TRA2B, ZNF329, BET1,
IL10RA, VWA1, HOXA4, ASB3, KIF16B, TRIM58, FAM151B, FNIP2, NECTIN1, KLHDC8B, NOXA1, RNF13, TMEM177, SPIN2B, ATP5F1D, CALR, NEIL2, EMP1, GCAT, TMED5, CMTM7, CSKMT, NOB1, TOP1MT, OXLD1,
EEF1AKMT4, ZNF320, TMEM192, SPTLC3, FOXA3, PRDX3, COX5B, UQCRQ, CTIF, CMPK1, USP1, SRSF10, EML5, FUT4, UGGT1, FBXO43, MTHFR, RNF103, NOTCH3, CD1E, LNPEP, PTPN12, LRRC41, HUS1, GIPC1,
CDK5R1, MAGI2, PAK2, ADAM15, CENPQ, CDPF1, CEMIP2, ARPIN, SPSB3, SIRT6, DARS2, ARHGAP1, TENT4B, UBE4A, ZNF446, ATG4D, ARID3B, MVP, SGPP1, MAT2B, METTL8, IKZF3, NFE2L2, JUP, PCYT1A,
HPS1, KHDC4, ANXA11, CXorf65, ZNF7, FBXO3, SMIM10L2A, LEPR, DCAF17, DPM2, RPP21, PLD6, ANKRD36C, STK26, DNMT3B, LRP8, MSRB1, CCDC86, SURF1, ZNF677, MSH3, ACRBP, TMEM220, ZNHIT2, CMTM2,
ZNF543, MKLN1, CDC42EP3, TSPYL5, METTL26, RBM45, SNN, TRIR, PGM1, DRC12, SRP9, RNF170, MIF4GD, ZNF641, PRSS36, ARHGAP26, TMC8, VPS45, BCS1L, RAD51, TAF10, AHCYL1, INTS2, PRMT2IP, CCNA2,
CASC3, ARHGAP20, GFER, ADRM1, GCN1, RETREG2, SYNE1, METTL14, AMD1, ZNF281, ZIK1, GPR19, HOXC4, IARS1, NUDT6, DRC4, ZNF235, ZNF571, CTNNAL1, GNL3, CLN6, ANKRD36B, XKR5, RERE, IFT122,
ZNF708, RBM14, GNPTG, PCDH10, USP3, THAP3, CABLES2, MPST, ZNF598, GAL3ST3, PYM1, NAA40, MMD, TMED1, CAPN5, PDLIM1, NTMT1, TSSK3, APPL2, ALG9, METTL25, YWHAG, AKAP9, RPL37A, PRKAG1,
METTL15, ARRB2, FLAD1, JMJD1C, PRKAR2A, SPATA24, ZNF513, KIAA1143, POPDC1, PARG, DYM, KLHL3, SNORC, C19orf48P, SEMA4A, COL5A1, INTU, ZBTB12, DCUN1D2, APOM, ALDH18A1, NOL8, FZD3, C19orf12, FZD5,
HECTD2, ACLY, RTN4RL2, XK, TJAP1, NCAM2, ABCC11, PEX14, RAB5IF, MBIP, YBX1, KLF14, NDUFB5, PBDC1, DLG3, GFI1, LTA4H, SPOCK3, MON1B, CYP39A1, EFNA1, ZNF611, GMPPA, NAA30, WFS1,
MYEF2, CLIP1, MN1, LLPH, EIF4E1B, ZNF117, CLGN, MIXL1, SLC6A9, BCL11A, FAH, IGHMBP2, TBC1D1, MOCS3, NPIPB2, MORF4L2, KCNK5, LAMC2, MTERF3, GATD3, GLB1L, LSM1, SERTAD4, BRWD3, RPS19,
NUP155, HERPUD1, CDIP1, KANK1, RAB9B, SLC25A16, RAB8B, GLG1, CLTC, HS3ST1, PAWR, PRCD, PAFAH1B1, SLC39A14, ZNF226, ELAVL1, CASP10, VPS13A, DGKD, LENG8, ULK2, SIPA1, CCZ1B, GCLC, RBM48,
ATP5MJ, DRC7, TTC33, PPP2CB, PYCR3, POLE4, E4F1, PLSCR1, NAXD, NASP, PPTC7, TBC1D10B, FAM133A, SEH1L, ZFYVE1, RPS6KB2, ACSL6, C17orf100, PIGH, VPS16, PSMC3, WDR76, HDGF, RABIF, CRB1,
HELB, SCO1, VPS8, KGD4, ZNF518B, KIFC1, ZNF491, WWC3, PFDN4, LBR, ATP10A, HES6, TRIM47, NIFK, RBM20, TTLL6, COX20, MAD2L1BP, MX1, GTF2F2, ACTR10, DFFB, METTL1, RBBP4, LSM14B,
RUSC2, PTPN7, TMEM59, TRNAU1AP, CHCHD1, SIN3A, PCNX2, MOGAT1, ZNF343, RNF215, PTBP3, TOM1L2, PCDHGB6, ZNF292, CDYL2, PDLIM4, UPK2, LYSMD1, HEBP1, PAOX, FSTL1, CCDC121, MIS18A, UBE3A, LURAP1,
ZMYM5, OSBPL5, TMEM164, ACAT2, MRPL9, PPP1R35, CRYM, SFT2D2, CZIB, RALGAPA2, U2SURP, RESF1, SLC9A1, RPRD2, ARID5B, GFUS, PNPLA3, ZDHHC13, ARL5B, RASGRF2, SLC38A6, UBE2V1, PIERCE1, ZNF768, CYFIP2,
EFCAB10, ANKRD44, TMEM134, HSPG2, SHQ1, TMEM8B, ACOT13, FAM193B, CAPN10, ZNF324, RSRP1, CD84, SEC61G, SEC22B, ADAMTS3, ORC5, CHCHD7, DENND1A, HS2ST1, IFT70A, TUBGCP4, TMEM39A, LRRC49, DGUOK, TLCD4-RWDD3,
RELB, OSGIN2, SLC41A1, RNF149, SLC25A36, VTI1B, PPP1R18, NOP2, ZNF101, UTP23, CRYBG1, TBK1, SPNS3, MRPS10, SLC43A3, CHMP4A, ZNF644, RBM18, TLX2, CYTL1, SNX18, ZKSCAN3, CEP68, CLASRP, LOXL3,
SYT7, CCDC112, SCN2A, TMEM234, TMLHE, DOCK3, LPCAT2, SRGN, ZNF567, NSUN2, ZDHHC14, DRD1, SNRPE, NMNAT3, SARS2, MSANTD2, ZNF852, ETS2, ISCU, LGI4, PNKP, PPP4R2, ENKUR, LRRC63, SPRY1,
DENND1B, BAG4, TBCB, ATP6V1E1, TIPIN, ZBED3, LRRC20, INTS3, NOXO1, CPNE8, SMC6, TRBJ1-6, CAPNS1, RNF152, ASTE1, TUBB6, HEYL, SAFB2, ANAPC4, STX6, ADRA1D, TTC39B, METTL13, NOL7, TMEM60,
SLC30A2, PABIR1, PGBD5, DHDDS, MRTO4, CFAP99, NADK2, SAFB, PLA2G15, IL18R1, LSM5, CBR4, ITFG2, CHMP1A, AZIN2, CCDC102A, PCSK4, RPS6KA5, MCAT, PLS1, HLA-F, GPR176, TMEM91, CD247, CREB3L4,
MYH10, RP9, NDUFA1, KHSRP, WDR90, RPS11, RPSA, NSUN4, VDR, PWP2, STK24, SPRED1, ANXA2, TMEM63C, SLC35E4, JCAD, C14orf93, DOT1L, CSF2RA, MYMX, BSN, TYW5, PLA2G4C, TRIM23, NLRP1,
EOLA2, SNAPC2, PRR13, POLR3A, TPRA1, IPCEF1, TPGS2, C19orf53, ADPRS, NDUFB3, CPSF3, HSP90AB1, CHRDL1, CDC40, CENPB, ACTR8, RPGRIP1, RGS12, RIC8A, MLEC, TCP11L1, PRC1, GMPS, COXFA4, HAUS4,
AGK, TIGD4, PRSS45P, TLCD1, MACC1, SERPINB8, INTS6, UBE2E3, C12orf42, DSTYK, ZC3H10, TLE3, FBXW8, MOCS1, ADA, KLHL13, GYG1, ADGRF3, SLX9, CUEDC1, CFAP157, SMDT1, DDX19B, LMNA, NPPB,
DHX30, CSTPP1, ANKHD1, MAN2A1, UBOX5, ZNF808, PPIH, FKBP1B, SMTN, PAPSS1, TTC32, STRIP2, MISP3, CFAP73, UBE3D, WSB2, PRMT5, RNF111, COPS8, PBX1, CCSER1, UBAC1, UFSP2, TMEM203, STX1A,
CTSF, IDI1, NTRK1, CDCA2, ZNF575, NGLY1, WASHC3, CKAP5, KIF20B, C9orf43, SIAE, SMIM24, IBTK, TENT5C, ACBD3, INO80B, JOSD1, R3HCC1L, PSMA3, TPM4, SLC1A4, SSRP1, PLEKHH2, EFNA4, CLSTN1,
USP54, SLC75A1, GPS2, WDR38, ZNF492, PSMG1, CUL4A, UBXN7, MGP, SLC4A8, MED12L, VEGFB, SELENON, ETS1, PKD1, MEST, TRAJ32, ZNF596, RHOC, PPP4R3A, GMPR2, H2BC3, PPM1N, TOP3A, GADD45G,
ALCAM, UBE2M, SFTPC, TNPO1, CC2D1A, TET2, ZNF234, KAZN, SYNGR1, GPX3, KRABD2, VARS1, TMUB2, AMMECR1L, MRPL33, NFU1, WDR7, CYFIP1, MVK, EEF2, COQ9, FRAT1, EIF2B1, UBE2F-SCLY, RAMAC,
VCPIP1, SIRAL1, MSMP, ZNF713, MDN1, ATP5MC3, METTL6, GID4, EMSY, PTPN9, CIAO2B, EEF1AKMT1, PRKD3, RSU1, CA5B, TSPAN13, PRELID2, RAB13, EIF2D, CDK14, MRPL24, RIPOR2, MRPS5, NAA50, SAMD15,
RIBC2, MED25, P4HA2, TBCA, BBX, FGD3, PPP1CC, YOD1, TRIP12, CHLSN, RNASEK, RPP25L, HPRT1, ZW10, KAT14, ELAPOR1, EMC4, TMTC3, SLC2A1, FAU, HIGD1A, ERF, MPHOSPH10, FUZ, FAM117B,
ZNF583, ATP6V0E1, ZC3H3, MRPL58, R3HDM1, UBR5, EXOC3, NME6, VEZF1, RAB3C, YJU2, MYDGF, ETAA1, TRIM14, TXNL4B, CC2D1B, TPRG1L, HECTD3, ABCG1, ADCK1, SURF2, GAR1, ATP1B3, ZC4H2, NDUFAB1,
NDUFAF1, TRIM5, CENATAC, GOLGA8B, ATPSCKMT, LCMT2, LST1, AGO1, KRAS, CRACD, SLC25A11, MPP1, UGDH, C14orf119, ALYREF, CBLN1, SLC66A2, PTGR2, STAP2, SUSD4, RPL32, AMPD2, CLK2, ZC3H13, FHL2,
RECQL4, RBPJ, ANKRD40, TBL3, EMC8, RPS13, SIAH2, MED26, FAM120A, ANTXR2, AAGAB, GOT2, INTS15, N4BP1, MOV10, CORO7-PAM16, COG6, BROX, GPNMB, ACADSB, FAM171A2, LIPT1, ELOB, PECAM1, KPTN,
SLC18B1, MPI, PRKCB, ZNF697, CYP46A1, QPRT, PTDSS2, C2CD2, REEP3, ICE1, UBL5, SLC71A2, EFCAB5, TRMT10C, ZNF879, MRPL40, ZNF668, PAG1, COPG2, PNPLA8, PROX1, INTS8, ZNF429, LIFR, PSORS1C1,
RGS2, ANKMY1, IFT172, GGT7, RHOG, TRBV29-1, DCLK3, GGPS1, SZRD1, KRT18, RPL37, FADD, VIRMA, MCRS1, HAUS6, BLTP2, SELENOW, CIZ1, RTF1, UBE2E2, COX18, ZFP37, GOLGA1, RAB3IP, TOMM34,
ARVCF, COL9A2, DYNC2LI1, ERMAP, FAM161B, IRF7, PROC, FBXO24, TYSND1, DGCR6L, MASTL, SMS, SLAMF6, NCOA6, PRDM15, ARHGAP29, ZNF572, MROH1, FUCA1, PGBD2, TP53, GHDC, RRP1, MTCH1, CMTM8,
YIPF4, GPRASP3, ADIPOR2, COPS9, ATG101, AP4B1, H2AX, MOCOS, KLF16, COP1, SETMAR, EPSTI1, PCOLCE, IRAK1, NDUFC2-KCTD14, TEC, AQP6, SCN3B, CPE, RFXANK, CAMK4, NCBP3, ZNF829, IRGQ, LRRC59,
THOC6, RNFT1, SLC60A1, FAT1, FARP1, MPHOSPH6, ADIPOR1, PTCD1, OTUB1, CYBRD1, TSPAN19, UBAP2L, HACL2, ANKRD16, POU6F1, GSTM4, CDC25B, NDUFAF3, NIF3L1, FAM219A, AGAP3, SIAH1, GLB1L3, OIP5, FAAP24,
EGR2, EEFSEC, TSEN15, KDSR, HGH1, GAB1, RPUSD1, VAMP1, FIG4, NECAP1, TXNDC9, MPV17L2, PHF20L1, RAB6A, FTL, SUGT1, ZNHIT1, GRN, IFRD1, SCRIB, NOLC1, MACIR, PRORP, ATPAF1, MLLT1,
CCDC42, ZC3H7B, CLIP2, ELAC1, MRPS33, B3GAT3, PLCL2, TLE1, BICD2, PIGU, SMC1A, PLEC, AGTPBP1, SRF, RAB19, SKA3, EFNA5, ZNF337, ZNF599, CSPP1, CDC42SE2, SRC, MAST2, CFL1, ZNF445,
ANP32A, KLHL28, PERP, SETD5, LCA5L, MICAL3, DTD1, RTL8C, GART, ESRRA, CPNE3, MCM10, SACK1H, NR4A3, EPB41L2, PHAF1, LOC102724159, EIF2S2, TNIP3, ARL4A, D2HGDH, GIMAP5, EID1, GTF2E2, ATP6AP1L,
ZBTB49, TSLIG3A, BRD1, MAGIX, PRUNE2, MARVELD2, SLC17A3, ZNHIT6, ZDHHC23, CYSLTR2, FSAF1, CAMKV, MRPL43, SGTA, YWHAQ, CARNMT1, NYAP1, LCMT1, ZNF605, RANBP10, HSD11B1L, MRPL52, GLIS1, CYTH4, ANKRD35,
ERICH6, TKFC, DCBLD1, WNK1, HNRNPH3, TRA2A, NBDY, HNRNPLL, SPEF2, ID1, COBLL1, ANKRD18B, SCP2, TBX6, TTF2, RBBP6, AMT, AKAP5, MAGEH1, ZNF277, SPATA13, PIANP, TLE4, MTMR9, NIT1
